# SERPINF2

Organism: Homo sapiens
Source: miEAA, NPInter mature

microRNAs (5):
- hsa-miR-485-3p
- hsa-miR-328-3p
- hsa-miR-548q
- hsa-miR-1227-3p
- hsa-miR-3190-5p
